Organism: Sus scrofa
Source: Gene Ontology annotations
Aspect: molecular function
Evidence codes: IEA electronic annotation

Genes annotated directly: enables, IEA (24):
ACAD10, ACAD11, ACAD8, ACAD9, ACADL, ACADM, ACADS, ACADSB, ACADVL, ACOX1, ACOX2, ACOX3, ACOXL, COX15, DHODH, DPYD, GCDH, IVD, LOC100525350, SDHA, SRD5A1, SRD5A2, TECR, TECRL

Further genes annotated to more specific terms (27):
AKR1D1 BDH2 BLVRA BLVRB CPOX DECR1 DECR2 DHCR24 DHCR7 DHDH DUS1L DUS2 DUS3L DUS4L FASN LBR MECR PECR PPOX PTGR1 PTGR2 PTGR3 RETSAT RSAD1 SDHB
TBXAS1 TM7SF2

GO term: oxidoreductase activity, acting on the CH-CH group of donors
Catalysis of an oxidation-reduction (redox) reaction in which a CH-CH group acts as a hydrogen or electron donor and reduces a hydrogen or electron acceptor.
Identifier: GO:0016627
Parent terms: is a oxidoreductase activity
Child terms with annotated genes: succinate dehydrogenase activity (2); dihydroorotate dehydrogenase activity (1); oxidoreductase activity, acting on the CH-CH group of donors, NAD or NADP as acceptor (28); oxidoreductase activity, acting on the CH-CH group of donors, oxygen as acceptor (7); oxidoreductase activity, acting on the CH-CH group of donors, quinone or related compound as acceptor (3); steroid dehydrogenase activity, acting on the CH-CH group of donors (3); all-trans-retinol 13,14-reductase activity (1); oxidoreductase activity, acting on the CH-CH group of donors, with a flavin as acceptor (11); protoporphyrinogen oxidase activity (1)
